GO term: melanin biosynthetic process
Species: Xenopus laevis
Database: Gene Ontology annotations
Description: The chemical reactions and pathways resulting in the formation of melanins, pigments largely of animal origin. High molecular weight polymers of indole quinone, they are irregular polymeric structures and are divided into three groups: allomelanins in the plant kingdom and eumelanins and phaeomelanins in the animal kingdom.
Identifier: GO:0042438
Synonyms: melanin anabolism; melanin biosynthesis; melanin formation; melanin synthesis
Parent terms: is a melanin metabolic process; is a secondary metabolite biosynthetic process; is a pigment biosynthetic process; is a phenol-containing compound biosynthetic process
Aspect: biological process
Evidence codes: IEA electronic annotation

Genes annotated directly (3):
- tyrp1.S (tyrosinase-related protein 1 S homeolog): acts upstream of or within, IEA
- tyr.S (tyrosinase S homeolog): acts upstream of or within, IEA
- tyrp1.L (tyrosinase-related protein 1 L homeolog): acts upstream of or within, IEA
